uterus morphology variant WBPhenotype:0000289
Caenorhabditis elegans, WormEnrichr library Phenotypes WormBase 2018

Set type: genes associated with a phenotype

Genes (25):
chp-1, cog-1, cye-1, egl-13, evl-1, evl-14, evl-15, evl-16, evl-17, evl-18, evl-19, evl-2, evl-20, evl-21, evl-4, evl-6, evl-7, evl-8, evl-9, fos-1, fzr-1, hlh-2, mac-1, rsef-1, sos-1
